Organism: Homo sapiens
Source: Harmonizome dataset HPO Gene-Disease Associations
Set type: phenotype
Association: gene-phenotype associations by mapping disease genes to disease phenotypes
Measurement: association by data aggregation

Genes (23):
ABCD1, ADGRG1, APTX, ASPNAT, ATP8A2, ATXN1, ATXN3, COG5, EEF2, FGF14, HARS1, ITPR1, KCND3, KCTD7, MECP2, PRNP, SACS, SLC1A3, SLC9A6, STUB1, SYT14, VLDLR, WDR81

Set: truncal ataxia
Truncal ataxia is a sign of ataxia characterized by instability of the trunk. It usually occurs during sitting. (Human Phenotype Ontology, HP_0002078)
Link: http://compbio.charite.de/hpoweb/showterm?id=HP:0002078
